Curated Gene Ontology annotations of one organism
Evidence codes: ISS sequence or structural similarity

ATP hydrolysis activity (molecular function, GO:0016887)
- NS1 (Initiator protein NS1): enables, ISS

host cell nucleus (cellular component, GO:0042025)
- NS1: located in, ISS

Organism: Diatraea saccharalis densovirus
